Organism: Homo sapiens
Source: Harmonizome dataset DisGeNET Gene-Phenotype Associations
Set type: phenotype
Association: gene-phenotype associations curated from genetic association studies
Measurement: genetic association by data aggregation from genome-wide association and other genetic association studies

Genes (12):
ACR, BCHE, CRP, CXCL8, GLA, IL13, IL1R1, KCNJ3, KCNJ6, KCNK9, KCNS1, TNF

Gene set: Mastodynia
Link: https://www.disgenet.org/browser/0/1/0/C0024902
